GO term: U2-type post-mRNA release spliceosomal complex
Species: Gallus gallus
Database: Gene Ontology annotations
Description: A spliceosomal complex that is formed following the release of the spliced product from the post-spliceosomal complex and contains the excised intron and the U2, U5 and U6 snRNPs.
Identifier: GO:0071008
Synonyms: major post-mRNA release spliceosomal complex; U2/U5/U6 snRNP complex; U2/U5/U6 tri-snRNP complex
Parent terms: is a U2-type spliceosomal complex; is a post-mRNA release spliceosomal complex
Aspect: cellular component
Evidence codes: IBA biological aspect of ancestor; IEA electronic annotation

Genes annotated directly (2):
- DHX15 (DEAH-box helicase 15): colocalizes with, IEA
- TFIP11 (tuftelin interacting protein 11): part of, IBA; IEA
